microRNA set: NONHSAG014959
Species: Homo sapiens
Database: miEAA, NPInter mature

microRNAs (1):
hsa-miR-139-3p
